Organism: Bos taurus
Source: Gene Ontology annotations
Aspect: cellular component
Evidence codes: IBA biological aspect of ancestor; IEA electronic annotation; ISS sequence or structural similarity

Genes annotated directly (8):
- RPL10L (ribosomal protein L10 like): located in, IEA | part of, ISS
- RPS28 (ribosomal protein S28): located in, IEA | part of, ISS; IEA
- HSPA14 (heat shock protein family A (Hsp70) member 14): colocalizes with, ISS; IBA
- RPL22 (ribosomal protein L22): is active in, IEA | located in, IEA
- RPS26 (ribosomal protein S26): located in, IEA | part of, ISS
- RPS5 (ribosomal protein S5): is active in, IBA
- MRPS7 (mitochondrial ribosomal protein S7): is active in, IBA
- RPS29 (ribosomal protein S29): located in, IEA | part of, ISS; IEA

Genes annotated directly: located in, IEA (279):
A0A3Q1LNR2 A0A3Q1LNV2 A0A3Q1LQ19 A0A3Q1LQD0 A0A3Q1LRX4 A0A3Q1LS99 A0A3Q1LST0 A0A3Q1LUD4 A0A3Q1LVA3 A0A3Q1LVC3 A0A3Q1LX62 A0A3Q1LZ14 A0A3Q1M4M0 A0A3Q1M547 A0A3Q1M695 A0A3Q1MB96 A0A3Q1MBQ4 A0A3Q1MFH1 A0A3Q1MN57 A0A3Q1MP79 A0A3Q1N4C6 A0A452DJ23 A0AAA9RVX2 A0AAA9SCY6 A0AAA9SFF4
A0AAA9SP49 A0AAA9STC1 A0AAA9SVG2 A0AAA9SWR2 A0AAA9SX02 A0AAA9SZZ4 A0AAA9T1N2 A0AAA9T308 A0AAA9T6K1 A0AAA9T6Z8 A0AAA9T879 A0AAA9TWJ2 A0AAA9TZ22 A0AAF6YQW5 A0AAF6Z153 A0ABI0NL64 A0ABI0NNG6 A0ABI0NP59 A0ABI0NU00 A0ABI0NV81 A0ABI0NWA3 A0ABI0P1Y3 A0ABI0P6I3 E1B7A8 E1B8K9
E1B983 E1BAT6 E1BF33 E1BFM3 E1BFX3 E1BGR6 E1BGR7 E1BHA5 E1BHM9 E1BLY1 EEF2 EIF4G1 F1MDX5 F1MFF4 F1MG09 F1MH76 F1MHJ6 F1MJ14 F1MJH2 F1MKZ5 F1MM67 F1MQJ8 F1MR01 F1MUM6 F1N0W3
F1N3R2 F6PWD5 FAU FXR1 G3MWX5 G3MX45 G3MXR3 G3MXR5 G3MYE2 G3N0K3 G3N0T8 G3N1F5 G3N206 G3N267 G3N288 G3N2H8 G3N2R1 LOC100336029 LOC101902561 LOC101903301 LOC101904442 LOC101905894 LOC101906221 LOC101906914 LOC101907658
LOC107131456 LOC107132395 LOC107132672 LOC107132967 LOC112441669 LOC112441890 LOC112441910 LOC112441921 LOC112442420 LOC112442758 LOC112443038 LOC112443049 LOC112443250 LOC112443256 LOC112443267 LOC112443340 LOC112443351 LOC112443362 LOC112443373 LOC112443528 LOC112443598 LOC112443882 LOC112443909 LOC112444361 LOC112444539
LOC112444550 LOC112444658 LOC112444680 LOC112444681 LOC112444682 LOC112444932 LOC112444934 LOC112445209 LOC112445278 LOC112445416 LOC112445550 LOC112445624 LOC112445685 LOC112446060 LOC112446483 LOC112446508 LOC112446517 LOC112446528 LOC112446836 LOC112446883 LOC112446893 LOC112446905 LOC112447570 LOC112447631 LOC112447641
LOC112447652 LOC112447896 LOC112447935 LOC112447940 LOC112447951 LOC112447962 LOC112448158 LOC112448273 LOC112448430 LOC112448583 LOC112448896 LOC112448943 LOC112449148 LOC112449622 LOC132344312 LOC132344467 LOC506989 LOC511302 LOC619131 LOC781576 LOC783641 MRPL11 MRPL12 MRPL14 MRPL16
MRPL17 MRPL18 MRPL19 MRPL2 MRPL20 MRPL21 MRPL22 MRPL23 MRPL24 MRPL27 MRPL3 MRPL33 MRPL34 MRPL35 MRPL37 MRPL49 MRPL9 MRPS11 MRPS14 MRPS15 MRPS16 MRPS17 MRPS18A MRPS18B MRPS18C
MRPS2 MRPS21 MRPS23 MRPS30 MRPS5 MRPS6 MRPS9 NPAS2 NR0B1 NUFIP2 PSMA6 RPL10 RPL11 RPL12 RPL13 RPL14 RPL15 RPL17 RPL18 RPL18A RPL19 RPL21 RPL22L1 RPL23 RPL23A
RPL26 RPL26L1 RPL27 RPL27A RPL28 RPL29 RPL3 RPL31 RPL32 RPL34 RPL35 RPL35A RPL36 RPL36A RPL37 RPL37A RPL38 RPL39 RPL3L RPL4 RPL5 RPL6 RPL7A RPL8 RPL9
RPLP1 RPLP2 RPS11 RPS12 RPS13 RPS14 RPS15 RPS15A RPS16 RPS17 RPS18 RPS19 RPS2 RPS20 RPS21 RPS24 RPS25 RPS27 RPS27A RPS27L RPS3A RPS4X RPS4Y1 RPS6 RPS7
RPS8 RPSA UBA52 VWA1

Genes annotated directly: is active in, IBA | located in, IEA (7):
E1B8G4, E1BEQ3, MRPL13, MRPL4, MRPS12, RPL13A, RPS23

Complexes and other annotated entities (91):
- 12S ribosomal RNA: located in, IEA
- 16S ribosomal RNA: located in, IEA
- 5S ribosomal RNA (ENSBTAG00000028153.2): located in, IEA
- 5S ribosomal RNA (ENSBTAG00000028324.2): located in, IEA
- 5S ribosomal RNA (ENSBTAG00000028362.2): located in, IEA
- 5S ribosomal RNA (ENSBTAG00000028457.2): located in, IEA
- 5S ribosomal RNA (ENSBTAG00000028588.2): located in, IEA
- 5S ribosomal RNA (ENSBTAG00000028683.2): located in, IEA
- 5S ribosomal RNA (ENSBTAG00000028814.2): located in, IEA
- 5S ribosomal RNA (ENSBTAG00000028847.2): located in, IEA
- 5S ribosomal RNA (ENSBTAG00000028857.2): located in, IEA
- 5S ribosomal RNA (ENSBTAG00000028938.2): located in, IEA
- 5S ribosomal RNA (ENSBTAG00000028988.3): located in, IEA
- 5S ribosomal RNA (ENSBTAG00000029127.2): located in, IEA
- 5S ribosomal RNA (ENSBTAG00000029159.2): located in, IEA
- 5S ribosomal RNA (ENSBTAG00000029292.2): located in, IEA
- 5S ribosomal RNA (ENSBTAG00000029317.2): located in, IEA
- 5S ribosomal RNA (ENSBTAG00000029474.2): located in, IEA
- 5S ribosomal RNA (ENSBTAG00000029491.2): located in, IEA
- 5S ribosomal RNA (ENSBTAG00000029592.2): located in, IEA
- 5S ribosomal RNA (ENSBTAG00000029663.2): located in, IEA
- 5S ribosomal RNA (ENSBTAG00000031677.2): located in, IEA
- 5S ribosomal RNA (ENSBTAG00000032728.2): located in, IEA
- 5S ribosomal RNA (ENSBTAG00000034187.2): located in, IEA
- 5S ribosomal RNA (ENSBTAG00000036553.2): located in, IEA
- 5S ribosomal RNA (ENSBTAG00000036616.2): located in, IEA
- 5S ribosomal RNA (ENSBTAG00000036646.2): located in, IEA
- 5S ribosomal RNA (ENSBTAG00000036732.2): located in, IEA
- 5S ribosomal RNA (ENSBTAG00000036933.2): located in, IEA
- 5S ribosomal RNA (ENSBTAG00000036942.3): located in, IEA
- 5S ribosomal RNA (ENSBTAG00000036978.2): located in, IEA
- 5S ribosomal RNA (ENSBTAG00000037010.2): located in, IEA
- 5S ribosomal RNA (ENSBTAG00000037026.2): located in, IEA
- 5S ribosomal RNA (ENSBTAG00000037096.2): located in, IEA
- 5S ribosomal RNA (ENSBTAG00000037111.2): located in, IEA
- 5S ribosomal RNA (ENSBTAG00000037199.2): located in, IEA
- 5S ribosomal RNA (ENSBTAG00000043647.2): located in, IEA
- 5S ribosomal RNA (ENSBTAG00000043651.2): located in, IEA
- 5S ribosomal RNA (ENSBTAG00000043660.2): located in, IEA
- 5S ribosomal RNA (ENSBTAG00000043666.2): located in, IEA
- 5S ribosomal RNA (ENSBTAG00000043711.2): located in, IEA
- 5S ribosomal RNA (ENSBTAG00000043721.2): located in, IEA
- 5S ribosomal RNA (ENSBTAG00000043744.2): located in, IEA
- 5S ribosomal RNA (ENSBTAG00000043758.2): located in, IEA
- 5S ribosomal RNA (ENSBTAG00000043791.2): located in, IEA
- 5S ribosomal RNA (ENSBTAG00000043792.2): located in, IEA
- 5S ribosomal RNA (ENSBTAG00000043799.2): located in, IEA
- 5S ribosomal RNA (ENSBTAG00000043833.2): located in, IEA
- 5S ribosomal RNA (ENSBTAG00000043846.2): located in, IEA
- 5S ribosomal RNA (ENSBTAG00000043866.2): located in, IEA
- 5S ribosomal RNA (ENSBTAG00000043873.2): located in, IEA
- 5S ribosomal RNA (ENSBTAG00000043896.2): located in, IEA
- 5S ribosomal RNA (ENSBTAG00000043918.2): located in, IEA
- 5S ribosomal RNA (ENSBTAG00000043920.2): located in, IEA
- 5S ribosomal RNA (ENSBTAG00000043927.2): located in, IEA
- 5S ribosomal RNA (ENSBTAG00000044300.2): located in, IEA
- 5S ribosomal RNA (ENSBTAG00000044546.3): located in, IEA
- 5S ribosomal RNA (ENSBTAG00000044560.2): located in, IEA
- 5S ribosomal RNA (ENSBTAG00000045944.2): located in, IEA
- 5S ribosomal RNA (ENSBTAG00000046179.2): located in, IEA
- 5S ribosomal RNA (ENSBTAG00000046619.2): located in, IEA
- 5S ribosomal RNA (ENSBTAG00000047115.2): located in, IEA
- 5S ribosomal RNA (ENSBTAG00000047273.2): located in, IEA
- 5S ribosomal RNA (ENSBTAG00000049033.1): located in, IEA
- 5S ribosomal RNA (ENSBTAG00000049693.1): located in, IEA
- 5S ribosomal RNA (ENSBTAG00000049857.1): located in, IEA
- 5S ribosomal RNA (ENSBTAG00000054007.1): located in, IEA
- 5S rRNA: located in, IEA
- l-rRNA (ENSBTAG00000043570.1): located in, IEA
- large subunit ribosomal RNA: located in, IEA
- lncRNA (ENSBTAG00000049057.2): located in, IEA
- lncRNA (ENSBTAG00000051730.2): located in, IEA
- lncRNA (ENSBTAG00000052369.2): located in, IEA
- lncRNA (ENSBTAG00000059335.1): located in, IEA
- lncRNA (ENSBTAG00000061114.1): located in, IEA
- lncRNA (ENSBTAG00000061680.1): located in, IEA
- lncRNA (ENSBTAG00000062582.1): located in, IEA
- lncRNA (ENSBTAG00000068141.1): located in, IEA
- lncRNA (ENSBTAG00000069274.1): located in, IEA
- long non-coding RNA NONBTAT015717.2: located in, IEA
- long non-coding RNA NONBTAT015718.2: located in, IEA
- long non-coding RNA NONBTAT015719.2: located in, IEA
- long non-coding RNA NONBTAT029806.1: located in, IEA
- partial 12S ribosomal RNA: located in, IEA
- partial 16S ribosomal RNA: located in, IEA
- partial large subunit ribosomal RNA: located in, IEA
- partial small subunit ribosomal RNA: located in, IEA
- ribosomal RNA: located in, IEA
- similar to 12S ribosomal RNA: located in, IEA
- similar to 16S ribosomal RNA: located in, IEA
- sRNA (ENSBTAG00000054858.1): located in, IEA

Further genes annotated to more specific terms (79):
MRPL44, E1B8L7, UBB, RPL24, CHCHD1, ASCC2, MRPL10, RNF25, MRPL58, NEMF, A0AAF6ZQK7, MTG1, MRPL32, MRPS24, HBS1L, F1N7A3, LTN1, RPS10, MRPL57, LARP4, MRPS33, MRPS27, RPLP0, RPS3, MRPL41,
MRPL51, MRPL47, RPL7, MRPS10, A0ABI0NS48, A0ABI0NW65, MRPL30, MRPL1, ETF1, METTL17, MRPL46, MRPL15, RNF14, RIOK3, ISG15, A0AAF6YTE4, A0A3Q1LP69, MRPS22, PELO, MRPL54, MRPL55, GSPT1, MRPL53, MRPL48, DHX29,
MRPL45, RPL10A, APOD, MRPS28, UBC, MRPS31, MRPL40, MRPL39, RPS9, MRPL52, MRPL42, MRPS35, MRPL43, E1BE42, RPL30, MRPS34, DAP3, A0A3Q1LWC9, MRPS26, MRPL38, MRPL28, A0A0A0MPA4, A0A3Q1LKR0, RNF10, A0A3Q1MTI8,
MTG2, MRPS25, MRPL50, G3X7N2

GO term: ribosome
An intracellular organelle, about 200 A in diameter, consisting of RNA and protein. It is the site of protein biosynthesis resulting from translation of messenger RNA (mRNA). It consists of two subunits, one large and one small, each containing only protein and RNA. Both the ribosome and its subunits are characterized by their sedimentation coefficients, expressed in Svedberg units (symbol: S). Hence, the prokaryotic ribosome (70S) comprises a large (50S) subunit and a small (30S) subunit, while the eukaryotic ribosome (80S) comprises a large (60S) subunit and a small (40S) subunit. Two sites on the ribosomal large subunit are involved in translation, namely the aminoacyl site (A site) and peptidyl site (P site). Ribosomes from prokaryotes, eukaryotes, mitochondria, and chloroplasts have characteristically distinct ribosomal proteins.
Identifier: GO:0005840
Parent terms: is a intracellular membraneless organelle
Child terms with annotated genes: organellar ribosome (82); cytosolic ribosome (187); ribosomal subunit (253)
